Organism: Homo sapiens
Source: Enrichr library lncHUB lncRNA Co-Expression
Set type: genes whose expression correlates most with the named gene across public RNA-seq samples
Resource: https://amp.pharm.mssm.edu/lnchub/

Genes (100):
- DEPP1 (DEPP autophagy regulator 1)
- TAS2R4 (taste 2 receptor member 4)
- SLC60A2 (solute carrier family 60 member 2)
- NFAT5 (nuclear factor of activated T cells 5)
- SLC35F4 (solute carrier family 35 member F4)
- GALNTL5 (polypeptide N-acetylgalactosaminyltransferase like 5)
- OR10A5 (olfactory receptor family 10 subfamily A member 5)
- VPS13C (vacuolar protein sorting 13 homolog C)
- RC3H1 (ring finger and CCCH-type domains 1)
- TAS2R46 (taste 2 receptor member 46)
- SUMO4 (small ubiquitin like modifier 4)
- OR52E5 (olfactory receptor family 52 subfamily E member 5)
- GLS (glutaminase)
- C22orf42 (chromosome 22 open reading frame 42)
- FSIP2 (fibrous sheath interacting protein 2)
- PTPRN (protein tyrosine phosphatase receptor type N)
- TAS2R20 (taste 2 receptor member 20)
- TMEM260 (transmembrane protein 260)
- SLC7A11 (solute carrier family 7 member 11)
- TSHB (thyroid stimulating hormone subunit beta)
- TTR (transthyretin)
- MBD5 (methyl-CpG binding domain protein 5)
- IAPP (islet amyloid polypeptide)
- WDR74 (WD repeat domain 74)
- TAS2R31 (taste 2 receptor member 31)
- CD200R1L (CD200 receptor 1 like)
- CFC1B (cryptic, EGF-CFC family member 1B)
- INO80D (INO80 complex subunit D)
- TMEM132D (transmembrane protein 132D)
- MMS22L (MMS22 like, DNA repair protein)
- ZNF460 (zinc finger protein 460)
- SCG5 (secretogranin V)
- GIPR (gastric inhibitory polypeptide receptor)
- LDHAL6B (lactate dehydrogenase A like 6B)
- TAS2R19 (taste 2 receptor member 19)
- OR56B1 (olfactory receptor family 56 subfamily B member 1)
- OCLM
- RUNX1T1 (RUNX1 partner transcriptional co-repressor 1)
- ISL1 (ISL LIM homeobox 1)
- GPR148 (G protein-coupled receptor 148)
- SMG1 (SMG1 nonsense mediated mRNA decay associated PI3K related kinase)
- UBE3D (ubiquitin protein ligase E3D)
- ST18 (ST18 C2H2C-type zinc finger transcription factor)
- CFC1 (cryptic, EGF-CFC family member 1)
- CACNB4 (calcium voltage-gated channel auxiliary subunit beta 4)
- OR52E4 (olfactory receptor family 52 subfamily E member 4)
- NABP1 (nucleic acid binding protein 1)
- CALY (calcyon neuron specific vesicular protein)
- TAS2R50 (taste 2 receptor member 50)
- TMED8 (transmembrane p24 trafficking protein family member 8)
- FFAR1 (free fatty acid receptor 1)
- ARL13A (ARF like GTPase 13A)
- GPR82 (G protein-coupled receptor 82)
- SCGN (secretagogin, EF-hand calcium binding protein)
- NKX2-2 (NK2 homeobox 2)
- GAD2 (glutamate decarboxylase 2)
- OR52E8 (olfactory receptor family 52 subfamily E member 8)
- RFX6 (regulatory factor X6)
- PAX6 (paired box 6)
- ADGRF3 (adhesion G protein-coupled receptor F3)
- MAN1A1 (mannosidase alpha class 1A member 1)
- ERO1B (endoplasmic reticulum oxidoreductase 1 beta)
- AVPR1B (arginine vasopressin receptor 1B)
- GPR119 (G protein-coupled receptor 119)
- ZNF124 (zinc finger protein 124)
- KANSL1L (KAT8 regulatory NSL complex subunit 1 like)
- AGO3 (argonaute RISC catalytic component 3)
- OR13H1 (olfactory receptor family 13 subfamily H member 1)
- GPR142 (G protein-coupled receptor 142)
- ATRX (ATRX chromatin remodeler)
- PTPRN2 (protein tyrosine phosphatase receptor type N2)
- EBLN2 (endogenous Bornavirus like nucleoprotein 2)
- OR52E6 (olfactory receptor family 52 subfamily E member 6)
- TAS2R43 (taste 2 receptor member 43)
- DDI1 (DDI proteasomal shuttling factor 1)
- GCG (glucagon)
- CRYBA2 (crystallin beta A2)
- KCNA5 (potassium voltage-gated channel subfamily A member 5)
- LY6H (lymphocyte antigen 6 family member H)
- OR10A2 (olfactory receptor family 10 subfamily A member 2)
- ZNF518A (zinc finger protein 518A)
- KCNK16 (potassium two pore domain channel subfamily K member 16)
- ARHGAP29 (Rho GTPase activating protein 29)
- OR52N5 (olfactory receptor family 52 subfamily N member 5)
- ABCC8 (ATP binding cassette subfamily C member 8)
- SYNE1 (spectrin repeat containing nuclear envelope protein 1)
- SSTR3 (somatostatin receptor 3)
- TAS2R13 (taste 2 receptor member 13)
- OR52N1 (olfactory receptor family 52 subfamily N member 1)
- ABHD15 (abhydrolase domain containing 15)
- WNT4 (Wnt family member 4)
- LCOR (ligand dependent nuclear receptor corepressor)
- TAS2R30 (taste 2 receptor member 30)
- SPDYE5 (speedy/RINGO cell cycle regulator family member E5)
- GPR179 (G protein-coupled receptor 179)
- ATXN3L (ataxin 3 like)
- GCNT7 (glucosaminyl (N-acetyl) transferase family member 7)
- SST (somatostatin)
- POU4F1 (POU class 4 homeobox 1)
- MYO6 (myosin VI)

Set: GRM7-AS3
